# negative regulation of signal transduction (GO:0009968)

Organism: Drosophila melanogaster
Source: FlyEnrichr library GO Biological Process GeneRIF Predicted zscore
Set type: genes predicted for the term from their co-expression with genes already linked to it

Genes (31):
- 18w (18 wheeler)
- alpha-Cat (alpha Catenin)
- ci (cubitus interruptus)
- ck (crinkled)
- CtBP (C-terminal Binding Protein)
- DCP2 (Decapping protein 2)
- DIP2 (DISCO Interacting Protein 2)
- disp (dispatched)
- dlp (dally-like)
- ec (echinus)
- ed (echinoid)
- Eph (Eph receptor tyrosine kinase)
- Ephrin (ephrin)
- exd (extradenticle)
- Inx2 (Innexin 2)
- kug (kugelei)
- l(2)gl (lethal (2) giant larvae)
- mth (methuselah)
- N (Notch)
- Nrx-IV (Neurexin IV)
- PlexA (Plexin A)
- PlexB (Plexin B)
- pod1 (pod1 coronin)
- pzg (putzig)
- robo2 (roundabout 2)
- shg (shotgun)
- sinu (sinuous)
- sl (small wing)
- Src42A (Src oncogene at 42A)
- Tollo (tollo)
- Wnt5 (Wnt oncogene analog 5)
